Organism: Saccharomyces cerevisiae S288C
Source: Saccharomyces Genome Database phenotype annotations

Genes whose perturbation gives this phenotype (2):
- ATP6 (F1F0 ATP synthase subunit a): reduction of function, classical genetics, glycerol PMID:37083953
- YOR1 (ATP-binding cassette transporter YOR1): null, classical genetics PMID:24876383; reduction of function, classical genetics PMID:24876383

Phenotype: resistance to chemicals: absent (oligomycin)
Parent terms: is a resistance to chemicals: absent
